# nitric-oxide synthase activity

Organism: Homo sapiens
Source: miEAA, miRPathDB GO Molecular function mature

microRNAs (17):
hsa-miR-196b-5p, hsa-miR-422a, hsa-miR-96-5p, hsa-miR-138-5p, hsa-miR-193b-3p, hsa-miR-19a-3p, hsa-miR-206, hsa-miR-27a-3p, hsa-miR-22-3p, hsa-miR-126-3p, hsa-miR-625-3p, hsa-miR-152-3p, hsa-miR-130a-3p, hsa-miR-892b, hsa-miR-199a-5p, hsa-miR-18a-5p, hsa-miR-143-3p
